Structure: ASIL
Species: Caenorhabditis elegans
Database: WormBase anatomy annotations
Description: one member of amphid neurons, single ciliated ending, probably chemo-sensory; project into ring via commissure from ventral ganglion, make diverse synaptic connections in ring neuropil
Identifier: WBbt:0003888
Parent terms: is a lateral ganglion left neuron; is a ASI; is a head neuron; is a embryonic cell; part of amphid left sensillum
Child terms with annotated genes: amphid process (5)

Genes expressed here (162):
- exc-7: WBPaper00058767
- gpa-4 (Guanine nucleotide-binding protein alpha-4 subunit): WBPaper00003465 | enriched, WBPaper00065841
- npr-22: WBPaper00052980
- tba-9: WBPaper00036195
- ubh-2 (Ubiquitin carboxyl-terminal hydrolase): WBPaper00060977
- zig-4: WBPaper00005064
- srd-1: WBPaper00002314; WBPaper00004878; WBPaper00056274
- ser-6: WBPaper00040457
- frpr-18: WBPaper00050063
- bra-1: WBPaper00004784
- flp-21: WBPaper00024197; WBPaper00033058; WBPaper00050713
- tub-1: WBPaper00026699
- srd-16: WBPaper00024671
- mks-5: WBPaper00039789 | enriched, WBPaper00061340
- gcy-1: WBPaper00027174
- inx-19: WBPaper00029404; WBPaper00041675
- ubh-1: WBPaper00060977 | enriched, WBPaper00061340
- gpa-1: WBPaper00003465
- odr-8: WBPaper00044965
- ceh-79: WBPaper00060123 | enriched, WBPaper00065841
- nphp-4: WBPaper00024994
- skn-1: WBPaper00006024; WBPaper00030735; WBPaper00037063; 1 more | enriched, WBPaper00065841
- sod-5: WBPaper00032404 | enriched, WBPaper00061340
- gpa-3: WBPaper00002707; WBPaper00060815 | enriched, WBPaper00065841
- gpa-10: WBPaper00003465 | enriched, WBPaper00061340; WBPaper00065841
- wrk-1: WBPaper00028566; WBPaper00033047
- kal-1 (WAP-type 'four-disulfide core): WBPaper00004727; WBPaper00005236
- ins-26: WBPaper00035424; WBPaper00045617 | enriched, WBPaper00065841
- sgk-1: WBPaper00013413
- mir-124: WBPaper00035973
- glp-1: WBPaper00041920
- sra-6: WBPaper00002314; WBPaper00050713; WBPaper00060815
- peli-1: WBPaper00040183
- tax-4: WBPaper00002585 | enriched, WBPaper00061340
- dcar-1: WBPaper00040441; WBPaper00045575
- daf-28: WBPaper00005807; WBPaper00043885; WBPaper00045617 | enriched, WBPaper00065841
- ttx-3: WBPaper00004727 | enriched, WBPaper00061340
- trak-1: WBPaper00031987
- efn-2: WBPaper00044067
- rgs-3: WBPaper00028963 | enriched, WBPaper00061340; WBPaper00065841
- octr-1: WBPaper00031303
- nhr-69: WBPaper00040812
- lite-1: WBPaper00046411
- nlp-24: WBPaper00004975; WBPaper00046673
- R102.2 (DUF4440 domain-containing protein): WBPaper00024994 | enriched, WBPaper00061340; WBPaper00065841
- cng-2: WBPaper00043992 | enriched, WBPaper00061340; WBPaper00065841
- ins-3: WBPaper00035424; WBPaper00045617 | enriched, WBPaper00065841
- ins-6 (putative insulin-like peptide beta-type 5): WBPaper00038179; WBPaper00042400; WBPaper00045617; 1 more | enriched, WBPaper00061340; WBPaper00065841
- ins-4: WBPaper00035424; WBPaper00042400; WBPaper00045617; 1 more | enriched, WBPaper00061340; WBPaper00065841
- str-3: WBPaper00004878 | enriched, WBPaper00065841
- gpa-14: WBPaper00003465 | enriched, WBPaper00061340
- ift-81: WBPaper00030726 | enriched, WBPaper00061340; WBPaper00065841
- maph-9: WBPaper00024994 | enriched, WBPaper00061340; WBPaper00065841
- kqt-3 (Potassium voltage-gated channel subfamily KQT member 1): WBPaper00025059
- pnc-1: WBPaper00045161 | enriched, WBPaper00061340
- srj-24: WBPaper00053510; WBPaper00060815
- srg-37: WBPaper00040097
- sra-17: WBPaper00053510 | enriched, WBPaper00061340; WBPaper00065841
- osm-3: WBPaper00002154 | enriched, WBPaper00061340
- lgc-41: WBPaper00064696
- asna-1: WBPaper00029101
- daf-8: WBPaper00035610; WBPaper00040812
- ceh-57: WBPaper00060123 | enriched, WBPaper00061340; WBPaper00065841
- C33A12.4: WBPaper00024994 | enriched, WBPaper00061340; WBPaper00065841
- flp-6: uncertain, WBPaper00060815
- ttbk-4: WBPaper00049337
- unc-3: WBPaper00003083 | enriched, WBPaper00065841
- daf-41 (Co-chaperone protein daf-41): WBPaper00046600 | enriched, WBPaper00061340
- ddn-1: WBPaper00053550
- tax-6: WBPaper00005148
- ins-22: WBPaper00035424 | enriched, WBPaper00065841
- myrf-1: WBPaper00040293
- flp-10: WBPaper00024197
- ins-35: WBPaper00061409
- ttbk-3: WBPaper00049337
- arrd-4: WBPaper00060815; WBPaper00024994 | enriched, WBPaper00061340; WBPaper00065841
- cng-1: WBPaper00043992
- kin-29: WBPaper00005098; WBPaper00025090
- nlp-7: WBPaper00004975; WBPaper00035424
- ins-7: WBPaper00041975
- odr-4: WBPaper00003063; WBPaper00044965 | enriched, WBPaper00061340
- coq-8: WBPaper00027036
- dyf-3: WBPaper00024960 | enriched, WBPaper00061340
- srab-24: WBPaper00053510 | uncertain, WBPaper00035482
- osm-10 (Major sperm protein): WBPaper00003360; WBPaper00003408; WBPaper00060815 | enriched, WBPaper00065841
- cam-1: WBPaper00003851
- lin-41: WBPaper00061922
- egl-43: WBPaper00003422
- zig-2: WBPaper00004727
- gpa-5: WBPaper00003465
- cank-26: WBPaper00024994
- mapk-15: WBPaper00051560; WBPaper00053550 | enriched, WBPaper00061340
- sma-6: WBPaper00041590
- srg-47: WBPaper00040097 | enriched, WBPaper00065841
- ckr-1 (G-protein coupled receptors family 1 profile domain-containing protein): WBPaper00062141
- ins-5 (Putative insulin-like peptide beta-type 6): WBPaper00045617 | enriched, WBPaper00065841
- srg-32: WBPaper00060815 | enriched, WBPaper00065841
- gcy-2: WBPaper00027174; WBPaper00060815
- ncs-1: WBPaper00050713 | enriched, WBPaper00061340
- vab-1: WBPaper00044067
- gpc-1: WBPaper00005150; WBPaper00060815 | enriched, WBPaper00065841
- eri-6: WBPaper00032178
- clhm-1: WBPaper00043972
- flp-7: WBPaper00050694
- srg-36: WBPaper00040097; WBPaper00042256
- tax-2: WBPaper00002584; WBPaper00060815 | enriched, WBPaper00061340; WBPaper00065841
- dyf-2: WBPaper00028470 | enriched, WBPaper00061340
- inx-18: WBPaper00034741
- eri-7: WBPaper00032178
- gpa-6: WBPaper00003465; WBPaper00060815
- daf-25: WBPaper00037836 | enriched, WBPaper00061340
- che-3: WBPaper00004136 | enriched, WBPaper00061340; WBPaper00065841
- nssp-62: WBPaper00035424
- tbb-4: WBPaper00036195
- gcy-27: WBPaper00027174; WBPaper00060815
- osm-6: WBPaper00002980 | enriched, WBPaper00061340; WBPaper00065841
- ttbk-5: WBPaper00049337
- dop-5: WBPaper00050525
- srb-16 (Serpentine receptor class beta-16): WBPaper00051449
- ins-32: WBPaper00035424 | enriched, WBPaper00065841
- ins-1: WBPaper00004623; WBPaper00028460; WBPaper00028757; 1 more | enriched, WBPaper00065841
- selt-1.1: WBPaper00051003
- ncam-1: WBPaper00033047
- daf-7: WBPaper00002600; WBPaper00002586; WBPaper00004727; 4 more | enriched, WBPaper00061340; WBPaper00065841
- ida-1: WBPaper00004433
- gon-1 (A disintegrin and metalloproteinase with thrombospondin motifs gon-1;Peptidase M12B domain-containing protein): WBPaper00048391
- srx-43 (Serpentine receptor class X-43): WBPaper00050391 | enriched, WBPaper00065841
- daf-11 (Receptor-type guanylate cyclase daf-11;guanylate cyclase): WBPaper00003992; WBPaper00059441 | enriched, WBPaper00065841
- ttx-7: WBPaper00028886
- cng-3 (Cyclic nucleotide-binding domain-containing protein): WBPaper00060815; WBPaper00024571; WBPaper00043992 | enriched, WBPaper00065841
- trpa-1: WBPaper00029313
- cnx-1: WBPaper00026928
- K07C11.10: WBPaper00024994 | enriched, WBPaper00061340; WBPaper00065841
- hlh-29: WBPaper00029063
- osm-9: WBPaper00002930
- clc-6: WBPaper00024994
- pdf-1: WBPaper00035124
- daf-38: WBPaper00041157
- tyra-2: WBPaper00057066; WBPaper00026606
- ceh-13: WBPaper00041920
- gcy-3: WBPaper00027174
- daf-37: WBPaper00041157
- zig-3: WBPaper00004727; WBPaper00005064
- dop-6 (G-protein coupled receptors family 1 profile domain-containing protein): WBPaper00050525; WBPaper00060815
- sprr-2: WBPaper00056242
- flp-2: uncertain, WBPaper00024197
- ins-9: WBPaper00004623; WBPaper00050801 | enriched, WBPaper00065841
- ubh-3: WBPaper00060977
- nlp-18: WBPaper00004975; WBPaper00062494
- gcs-1: WBPaper00006024
- skr-12: WBPaper00053550
- nlp-14: WBPaper00004975; WBPaper00042229
- npr-5: WBPaper00033064
- npr-15: WBPaper00040457
- srg-41: WBPaper00035424
- sra-25: WBPaper00053510 | enriched, WBPaper00061340; WBPaper00065841
- snf-5: WBPaper00042235
- srb-13: WBPaper00051449
- str-2: WBPaper00003760; WBPaper00004878; WBPaper00028339
- npr-17: WBPaper00036369; WBPaper00049667
- gpa-18 (G Protein, Alpha subunit): WBPaper00060815 | enriched, WBPaper00061340; WBPaper00065841
- nlp-58: WBPaper00061368

Genes expressed here: WBPaper00004975 (5):
- nlp-1 (Neuropeptide-like protein 1)
- nlp-27 (Neuropeptide-Like Protein)
- nlp-5 (Neuropeptide-Like Protein)
- nlp-6 (Neuropeptide-Like Protein)
- nlp-9 (Neuropeptide-Like Protein)

Genes expressed here: WBPaper00024994 | enriched, WBPaper00061340 (4):
- dyf-11 (TRAF3-interacting protein 1)
- jbts-14 (Transmembrane protein 237 homolog)
- nphp-1 (Nephrocystin-1-like protein)
- Y55D5A.1 (Mediator complex subunit 8)

Genes expressed here: WBPaper00053510 | enriched, WBPaper00065841 (5):
sra-13, srg-29, srg-31, srm-6, str-102

Genes expressed here: WBPaper00053510 (73):
str-247, str-123, srj-38, srv-17, srj-4, srxa-6, srt-36, srj-20, srj-13, sru-12, sra-28, sri-36, srz-1, sri-39, str-114, srx-4, srsx-27, srz-54, str-250, srb-17, srt-20, sra-36, srh-201, srz-27, str-231,
str-52, srh-100, srsx-28, sru-8, srj-5, srg-4, srg-66, srg-58, srx-10, srd-15, srx-17, srr-9, srj-25, srm-2, srt-68, srx-22, srh-62, sru-30, srh-71, sru-17, sra-35, srn-1, srxa-7, srt-65, str-236,
srm-5, srj-23, srg-9, srm-1, srab-8, sra-23, str-97, srh-211, srsx-30, srt-27, srh-241, srt-8, srg-39, str-84, sru-48, srv-1, srr-8, srsx-5, srg-33, srh-142, srsx-38, srd-5, srr-7

Genes expressed here: WBPaper00060123 (15):
ceh-36 ceh-89 ceh-48 ceh-82 ceh-38 ceh-58 ceh-30 ceh-44 ceh-74 ceh-100 ceh-90 ceh-41 ceh-39 ceh-21 ceh-88

Genes expressed here: enriched, WBPaper00061340 (219):
C44B11.1, pde-1, K11C4.2, F53G12.4, hsp-16.41, K09C4.10, C14E2.1, C43H6.6, Y56A3A.30, T24E12.2, dylt-2, T13G4.7, F13E9.11, fbxb-114, famh-161, uba-1, mks-6, F22F1.3, M151.7, H03A11.2, C03C10.5, ZK813.5, C35D10.12, hot-4, tmem-231,
mks-2, nhr-51, nhr-277, dyf-18, Y53G8AM.4, che-13, ensa-1, nhr-213, sri-48, rom-2, gst-40, osm-12, T05C12.8, M04D8.7, tba-5, T25B6.3, K02E10.7, cwp-3, mls-2, wdr-60, R10H10.4, bbs-1, rars-2, ceph-41, tmem-17,
dyf-13, fbxc-53, W06G6.2, par-5, bbs-4, T10B5.4, F56D2.8, F32D1.7, C56G2.4, ptb-1, F48A9.2, W10G6.6, nhr-258, tkr-3, T28D9.1, tat-6, irld-34, tctn-1, nhr-52, F13A2.10, ife-1, klp-13, cwp-2, spat-2, H41C03.3,
F29A7.4, prdx-2, C54G6.2, F02D8.9, Y69H2.17, nhr-45, R05D7.3, hsp-90, osm-5, F35C11.4, M03C11.1, sri-47, tppp-1, F09E5.12, C05B5.16, srh-98, bbs-2, T02G5.3, F28B12.1, nhr-44, W07G1.1, srd-35, C35E7.2, K02B12.2, che-12,
pde-5, C01H6.3, srr-4, xbx-4, nhr-283, C46H3.1, E03G2.1, K12H6.12, T24E12.6, neg-1, nssp-51, mks-1, nhr-281, C26G2.2, ifta-1, H10D18.1, ncs-6, nimk-1, Y48G8AR.2, C23G10.10, K04F10.2, C05C9.2, bbs-9, F13A2.4, C56E6.4,
nekl-1, F55E10.5, F44G4.7, C48B4.3, amt-2, sul-2, tmem-107, lact-4, Y53G8AL.1, cdkl-1, npr-18, aexr-3, dyf-19, dyf-1, F47G4.5, bbs-5, dmd-6, ifta-2, Y106G6H.13, hsp-16.2, Y22D7AL.16, C35E7.11, E02A10.3, twk-14, pqn-18,
mks-3, tmem-218, ZC132.11, cert-1, arrd-6, Y47G6A.32, F20G2.6, Y17D7B.10, E04F6.10, sipa-1, fbxc-15, R01H2.8, gpa-2, ceh-23, Y102A11A.9, sbt-1, arl-13, shk-1, dct-14, F46H5.5, C46C11.3, C27A2.8, F49E12.8, fbxa-81, F32D1.8,
fbxc-17, K11H12.7, nssp-85, osm-1, Y50C1A.2, ZC132.3, T13C2.7, irld-15, F13A2.1, xbx-1, M163.5, T24E12.13, Y48A6B.14, phf-33, mksr-2, F55D12.1, affl-1, lntl-1, R07E5.17, sptf-1, T05G5.5, cka-2, C18D11.7, uev-2, ccep-290,
snt-4, Y43F8C.11, mksr-1, F01E11.3, anoh-1, fbxb-115, F59B10.2, znf-474, Y38H6C.24, F55A4.3, nlp-68, K06A4.2, rab-28, C06E2.1, Y66D12A.30, cfap-20, nstp-6, F41H10.2, aqp-12

Genes expressed here: enriched, WBPaper00061340; WBPaper00065841 (41):
- ift-20 (Intraflagellar transport protein 20 homolog)
- scd-2 (ALK tyrosine kinase receptor homolog scd-2)
- che-11 (WD_REPEATS_REGION domain-containing protein)
- ift-139 (Tetratricopeptide repeat protein 21 homolog)
- F14D7.8 (PBPe domain-containing protein)
- odr-1 (guanylate cyclase)
- F10E9.1 (uncharacterized protein)
- xbx-3 (X-BoX promoter element regulated)
- F38B2.2 (uncharacterized protein)
- nssp-63 (CC domain-containing protein;UPAR/Ly6 domain-containing protein)
- ptp-8 (TYR_PHOSPHATASE_2 domain-containing protein)
- R02F11.2 (CX domain-containing protein)
- C30H6.12 (BESS domain-containing protein)
- T06G6.3 (Coiled-coil domain-containing protein 146)
- W09H1.1 (DSPc domain-containing protein;Tyrosine-protein phosphatase domain-containing protein)
- F13A2.2 (t-SNARE coiled-coil homology domain-containing protein)
- ZK856.14 (Serpentine Receptor, class BC (Class B-like);Serpentine Receptor, class U)
- C16C10.9 (uncharacterized protein)
- W02D9.9 (uncharacterized protein)
- B0222.1 (CX domain-containing protein)
- C36C9.5 (JmjC domain-containing protein)
- F33E2.10 (DUF4817 domain-containing protein)
- F49D11.2 (F-box associated domain-containing protein)
- C14E2.7 (uncharacterized protein)
- F58B4.6 (Activin_recp domain-containing protein)
- T24E12.11 (EF-hand domain-containing protein)
- M02D8.7 (uncharacterized protein)
- ZC13.2 (uncharacterized protein)
- T24E12.10 (BRCT domain-containing protein)
- bbs-8 (Tetratricopeptide repeat protein 8)
- K08C7.4 (uncharacterized protein)
- rdl-1 (Rentinal Degeneration 3-Like)
- nhr-124 (Nuclear Hormone Receptor family;Nuclear hormone receptor family member nhr-124)
- zchc-1A (Zinc finger C2HC domain-containing protein zchc-1A)
- F38B7.10 (CX domain-containing protein)
- ift-74 (Intraflagellar transport protein 74 homolog)
- C03H5.7 (Seven TM Receptor)
- arl-3 (ADP-ribosylation factor-like protein 3)
- gad-2 (G_PROTEIN_RECEP_F1_2 domain-containing protein)
- R10F2.4 (RRP12-like protein)
- lgc-20 (Neurotransmitter-gated ion-channel ligand-binding domain-containing protein)

Genes expressed here: enriched, WBPaper00065841 (113):
Y7A5A.7, nhr-30, daf-10, nyn-3, H05L14.3, C31H2.3, linc-115, sra-20, srx-85, C44F1.1, sra-31, srd-53, zip-5, W02H3.1, sru-13, sra-29, dhhc-11, C03H5.9, F38B7.11, F46B6.9, F57C7.4, nssp-83, C01G12.7, F32A7.8, srx-82,
cln-3.3, dac-1, Y54G2A.38, R13H7.2, srsx-24, R11D1.2, srx-79, srh-44, D2021.4, nex-4, cyp-14A4, fkh-8, sru-5, T01D1.8, nhr-198, srt-15, F17E9.14, K03H6.4, odr-3, T24D5.2, kreg-1, aex-1, srg-40, Y38H6C.8, F15H10.7,
C52A11.3, Y22D7AL.1, csp-1, srd-52, tank-1, F13H8.6, C39B10.5, nlp-57, F27C1.11, droe-4, C05C9.3, ZC190.2, C03F11.4, K02D3.1, srg-62, T25B6.6, H20E11.3, srg-56, Y60C6A.1, ZK418.2, nhr-167, tsp-4, ets-4, ins-30, Y41E3.5,
F13B12.3, srd-42, C30F12.3, F55E10.1, npr-8, glb-12, str-78, Y62H9A.14, sra-21, sra-18, col-78, srd-70, srw-103, T22C8.1, C10E2.1, B0432.1, asp-3, nssp-49, Y62H9A.13, F28C12.6, sre-14, C50H2.4, M04D8.4, T03E6.9, twk-44,
F58A6.2, C03E10.3, C39B10.1, sru-32, npr-9, clc-10, nhr-158, K02C4.5, R13A5.15, T06G6.4, mgl-3, ins-24, sru-27

Genes expressed here: uncertain, WBPaper00053510 (8):
- sri-18 (Serpentine Receptor, class T)
- srab-7 (G protein-coupled receptor;Serpentine Receptor, class AB (Class A-like))
- srr-3 (Gustatory receptor)
- srh-240 (Serpentine Receptor, class H)
- srt-38 (Serpentine Receptor, class T)
- srj-53 (Serpentine Receptor, class J)
- srz-16 (Serpentine Receptor, class Z)
- str-90 (Serpentine receptor class r-10)

Further genes annotated to more specific terms (4):
- pkc-2 (Protein kinase C;Protein kinase C-like 2)
- hda-4 (Histone deacetylase 4)
- arr-1 (Beta-arrestin arr-1)
- pam-1 (Puromycin-sensitive aminopeptidase)
